Organism: Homo sapiens
Source: miEAA, miRTarBase mature

microRNAs (33):
hsa-miR-1226-3p hsa-miR-1229-3p hsa-miR-1257 hsa-miR-199a-5p hsa-miR-199b-5p hsa-miR-218-2-3p hsa-miR-26b-5p hsa-miR-297 hsa-miR-29b-2-5p hsa-miR-3149 hsa-miR-377-3p hsa-miR-412-3p hsa-miR-4264 hsa-miR-4302 hsa-miR-4452 hsa-miR-4733-3p hsa-miR-4753-3p hsa-miR-4793-5p hsa-miR-5193 hsa-miR-5196-3p hsa-miR-5571-5p hsa-miR-584-5p hsa-miR-622 hsa-miR-6511a-3p hsa-miR-6511b-3p
hsa-miR-660-3p hsa-miR-675-3p hsa-miR-6754-3p hsa-miR-6784-3p hsa-miR-6837-3p hsa-miR-6862-3p hsa-miR-6870-3p hsa-miR-758-5p

microRNA set: ZNF195
